Organism: Homo sapiens
Source: Harmonizome dataset GO Molecular Function Annotations
Set type: molecular function
Association: gene-molecular function associations from curated gene annotations
Measurement: association by literature curation

Genes (9):
CCT5, OPRM1, RGS7, F2RL1, GNG2, RGS11, GNG13, F2R, RASD2

Gene set: g-protein beta-subunit binding
Interacting selectively and non-covalently with a G-protein beta subunit. (Gene Ontology, GO_0031681)
Link: http://amigo.geneontology.org/amigo/term/GO:0031681
